Organism: Mus musculus
Source: Gene Ontology annotations
Aspect: biological process
Evidence codes: IBA biological aspect of ancestor

Genes annotated directly (1):
- Cda (cytidine deaminase): involved in, IBA

GO term: deoxycytidine catabolic process
The chemical reactions and pathways resulting in the breakdown of deoxycytidine, 2-deoxyribosylcytosine, one of the four major nucleosides of DNA.
Identifier: GO:0006217
Synonyms: deoxycytidine breakdown; deoxycytidine catabolism; deoxycytidine degradation
Parent terms: is a deoxycytidine metabolic process; is a pyrimidine deoxyribonucleoside catabolic process
